adora2b
Homo sapiens, Harmonizome dataset GeneRIF Biological Term Annotations

adenosine A2b receptor. This gene encodes an adenosine receptor that is a member of the G protein-coupled receptor superfamily. This integral membrane protein stimulates adenylate cyclase activity in the presence of adenosine. This protein also interacts with netrin-1, which is involved in axon elongation. The gene is located near the Smith-Magenis syndrome region on chromosome 17. [provided by RefSeq, Jul 2008] (NCBI Entrez Gene Database, 136)

Set type: biological term
Association: gene-biological term associations from literature-supported statements describing functions of genes
Measurement: association by literature curation

Genes (3):
- ADORA2B (adenosine A2b receptor)
- HIF1A (hypoxia inducible factor 1 subunit alpha)
- NT5E (5'-nucleotidase ecto)
